Phenotype: embryonic/larval wrapping glial cell of the eye disc
Species: Drosophila melanogaster
Database: FlyBase phenotype annotations (phenotypic class, or the anatomical structure affected)
Description: Glial cell found among photoreceptor cell axons in the eye disc that wraps these axons as they extend to the optic stalk (Hummel et al., 2002; Edwards and Meinertzhagen, 2010). The wrapping glial cells are, in turn, surrounded and wrapped by surface glial cells (Hummel et al., 2002). These cells develop from precursors that migrate from the optic stalk into the eye disc and differentiate upon coming into contact with photoreceptor axons (Choi and Benzer, 1994; Hummel et al., 2002; Silies et al., 2007; Edwards and Meinertzhagen, 2010). Wrapping glial cells (of the eye disc) are associated with Bolwig's nerve, but do not wrap it (Silies et al., 2007).
Identifier: FBbt:00100521
Synonyms: embryonic/larval wrapping glia of the eye disc
Parent terms: is a larval retinal basal glial cell; is a glial cell of eye-antennal disc; is a embryonic/larval wrapping glial cell

Genes whose perturbation gives this phenotype (2):
- spin (spinster): spin<10403> (somatic clone) PMID:21562262
- bdl (borderless): bdl<EX2> (third instar larval stage) PMID:27131624
